Organism: Homo sapiens
Source: Harmonizome dataset GeneRIF Biological Term Annotations
Set type: biological term
Association: gene-biological term associations from literature-supported statements describing functions of genes
Measurement: association by literature curation

Genes (784):
FOXP2, SREBF1, PRRT2, ACE2, APOC4, REEP1, ALDH2, TNXB, SLC6A4, TPM2, DBT, GJB3, BCL2, TARDBP, PTGIR, CCL21, CFB, EGLN1, ART4, SIGMAR1, MSMB, GALC, BIN1, REST, SRSF3,
KIT, CYP4F2, TFR2, KDR, KIFAP3, IL3RA, VSX1, TRBV3-1, CHST6, BIRC5, APOC1, RBP4, NLRP3, GSK3B, PDXK, AKT1, CLEC2D, STAG2, SCN4A, STRA6, ECE1, LEP, LCT, ARNT, KLRK1,
GALT, CYP4V2, AKAP13, PSEN2, PCA3, PON1, GHRL, APOC2, MT-ATP6, PSMD10, NPM1, MSX1, FLCN, ENPP1, NR1H2, EIF4G1, MEF2A, EXT2, UGT1A1, SHMT1, BDNF, PRSS56, CYP2C8, MECOM, MIR210,
CRP, RPN2, ATP8B1, DNMT3A, POLG, TMPRSS2, NOD1, MMP2, CD209, TRIM21, NEDD4L, APEX1, IL6, IGFBP3, CX3CR1, APOB, PCARE, KDM6A, RGS5, PKHD1, C9orf72, EFEMP2, PHEX, ZNF280D, MMP12,
FLG2, APOBEC3B, ATOH7, BMP7, SLC9A9, F13A1, FGFR2, IGF1, RPLP2, SLC40A1, MTRR, FZD4, DKK1, BCL2L1, AR, MEFV, ADD1, GPR143, SOX11, AURKA, HTT, PRLR, DVL3, MMP3, MUTYH,
BTD, PLA2G7, FSCN1, ERAP1, BCL6, DNAAF4, NR1I2, PDE7B, GHR, ATXN2, TCF4, EZH2, FABP4, MMACHC, NR5A1, ATP13A2, C2, FGFR1, LTA, TNFRSF1B, KCNA1, STK39, HLA-E, UMOD, FKBP5,
CYP2C9, C3, AXIN1, CFTR, SLC35A3, ANGPT2, OPA1, RPLP0, SH3TC2, PRKAG2, ABCA4, ERG, BMPR2, SHOX, CD46, XRCC3, KCNQ1, FOXL2, SNRNP200, RPL5, NTRK2, GSTM1, NKX2-5, PDE4D, CDKAL1,
HTRA1, IGSF6, FCN1, CDH9, TOP2A, AGER, CELSR1, JAK3, P3H1, LHX2, COL18A1, PROM1, CLU, VAPB, KMT2C, IL36A, APC, COL4A1, TSC1, EGFR, CDH10, CHRNA3, BCKDHB, FKBP6, VEGFA,
SLC45A2, TTR, MYBPC3, SELE, BCORL1, ZPR1, DRD3, PAX2, SP110, MET, LMNA, MGMT, CTNNB1, IL23A, SORL1, PCSK9, KCNE1, GSTO2, CYP1B1, GHRHR, MMAB, GCM2, FBN2, MYOC, NOD2,
DEL15Q13.3, MMP14, DLG5, GPER1, RNASE3, F2R, XIAP, CALHM1, CCND1, MAP2K4, SLC3A1, HLA-DPB1, MIR150, FURIN, APOC3, BCOR, S100B, SOD1, SFTPD, NCOA3, GBE1, SACS, GCLM, BECN1, TSPY1,
OGG1, SPATA7, FCRL3, FMR1, LTBP2, TRPC6, LDLR, TPM3, CCR2, CRB1, ZIC2, RYR2, MBP, PPARG, SNCA, MCPH1, MGAT5, CD14, GHRH, RP2, RPLP1, LRRK2, SOX2, JMJD6, STK11,
BAP1, OPRK1, FCGR2B, VKORC1, RP1, KCNIP3, NTF3, PLCE1, MUC16, CYP2C19, IDUA, CSF2RA, ATP1B1, GDF5, WWC1, HLA-DRB1, CRHR1, AKAP12, CYP19A1, MYC, SMAD4, PTPN11, KCNJ1, TH, CD244,
GRN, KRAS, ELAVL4, CAV1, USH2A, FLT3, FOLR1, LPL, TOR1A, KMT2D, SLC26A6, HMGA2, SMIM1, SLC5A2, LRP1, SLC2A1, TP53AIP1, HOXB13, ARMS2, KRT8, CDKN2A, ATP1A3, VCAN, LPA, PREX2,
SERPINA6, PCK1, IL1A, BRCA1, PLEKHG4, ADIPOQ, MKI67, LCN2, CCDC62, IL1B, CYP21A2, KIF14, CCL18, CETP, UCHL1, TNFRSF1A, PSEN1, SLC12A3, NQO1, MC1R, E2F3, ELF1, TET2, FASN, NBN,
RSF1, SFTPC, FOXP3, NR3C1, MAPT, SCN1A, RETN, ACE, TLR4, CAT, SLC6A2, NOS3, BARD1, IGFBP2, TREM1, CHMP2B, EDARADD, NPHS1, ACADM, C5AR1, GHSR, MIR124-1, AVP, NPR2, CHEK2,
CXCR4, IGF1R, MYO5B, TYMS, SLC4A11, FUS, GATA4, FTSJ1, SCNN1A, CEP290, TPM1, TSHB, ATXN3, RPGR, MSTN, MAG, HNF1A, PRKN, HLA-C, CIITA, ALPL, MMP1, KIR2DS2, SLC15A1, TSC2,
IL4, CR1, SHH, F2, SLC26A1, CD36, APOH, B3GAT1, OPA3, PRDX4, NF1, NIPBL, AIP, SOD2, GUCY2D, CALCRL, STAT4, GPLD1, PAX9, INSR, MERTK, CKM, MSMO1, CCR7, KIAA0319,
PICALM, SMC3, ERBB4, DVL2, PDYN, CCL2, NOS1, LIPC, GRM1, BMI1, FBXW7-AS1, SLC9A6, DHX9, NRG1, NPR3, ABCB4, ADAM12, GSTP1, HMGB1, ST2, IL18, GPC3, COL1A1, ALK, PMS2,
DEFB103A, SPAST, TIMP1, DMP1, LINGO1, NR1H3, ADH7, CDKN2B, MTHFR, ACTA2, ZNF644, ATP1A1, CFI, PROZ, MAN1B1, IL23R, HFE, NKX2-6, PMP22, FGFR3, DNAJC6, AQP4, DMD, ECE2, EIF4EBP1,
INS, PTGS2, TERT, RNASE2, FSHR, CCDC40, PADI4, PYGM, SLC23A1, PPP1R3A, C4A, CTRC, HLA-DQB1, FCRLB, GH1, MAP2K1, SPRED1, AGT, HLA-B, HOXD3, ABCA1, VSX2, CACNA1C, NPPB, ACTN3,
TRMT2A, EXT1, ADGRL3, SCN5A, ABCG2, FASLG, RET, ABCB1, DEL15Q11.2, BEAN1, DEFB4A, TREX1, LAMB2, CDK6, CLDN14, CSF1, NOTCH1, VPS35, ARID5B, FCN2, KLK3, FAS, ICAM1, CAPN10, IRAK3,
IGF2, PRG2, BTNL2, COL5A1, IKZF1, NANOG, FGGY, CREBBP, SRD5A2, TSHR, ASL, RAD50, HTR1A, STXBP2, MPO, IL33R, SKI, CXCL8, B2M, MSH2, CYP2D6, CA9, ATG16L1, CFH, ESR1,
HMOX1, MYH9, UCP2, GSTA1, HSPB2, TACR3, SERPINF1, FLG, SH2B1, CCR6, CLEC4A, PTEN, IFNA1, KCNH2, PLP2, ALCAM, COMT, CCL3L1, PTPN22, CXCL12, GPT, UBQLN2, GC, ABCC2, AGR2,
AHSG, NCOA1, TGFB1, CXCL10, GSTT1, P2RY12, CCDC39, GDF6, RDH12, CYP3A5, IBD5, TIMP2, HGF, PINK1, DRD4, SMC1A, HIF1A, CRLF2, PROC, TREM2, SLC26A4, ZNF516, ASMT, PALB2, SDHA,
PROP1, ALOX5AP, APP, IL10, MTR, AGTR1, CD19, PNPLA3, KIF11, MAP2K2, CD40LG, ARHGEF28, AMPD1, ANO5, FABP1, IFNG, LAMP2, HBA2, TCF12, BSND, PTCH1, PLG, TMEM67, MICA, FGB,
CLCN1, CMA1, GNE, GNB3, TDRP, MC4R, TCF7L2, EPO, THAP1, SLC2A9, MYO9B, DEFB1, CTLA4, CASR, APOE, MS4A1, PSIP1, KMT2A, SDHD, KLF12, GALNS, XRCC1, ANGPTL3, NOTCH4, EMSY,
BRCA2, SLC18A2, CCR5, GAB2, DRD2, SLC7A9, MT-ND1, SLC22A5, TLR5, MDM2, PNP, EPX, TP53, HSPG2, DLL3, FAH, MMP9, SCD, KIR2DS1, APOA1, ODC1, IFNL3, TNFRSF11B, SERPINE1, NFKB1,
FTO, FOXO3, ANKH, JAK2, MUC1, DNM2, PAK1, MGLL, PBRM1, COL5A3, CD22, MBL2, MVB12B, LCA5, PTH, PAX8, EGF, SPP1, POSTN, GFAP, JAK1, CD163, SMARCA1, GJB6, SLC34A1,
SIX3, PFN1, ATAD2, TNNT2, LY6E, RPL11, VDR, ERBB2, POR, ADRB2, IL21, ASPM, BMP2, PIK3CA, MIR146A, LGALS1, C4B, KEAP1, COL1A2, PIK3C3, IL2, FBN1, MIF, LIG3, SFRP1,
MECP2, F5, GRK5, PAX6, CD24, IRS2, SERPINA1, EDN1, NRAS, BGN, ADRB1, PROS1, SERPINC1, OPRM1, TLR2, MIR132, COL7A1, PARK7, MKS1, KIF1B, CLCNKB, ADAM33, HRAS, FCGR3B, VWF,
BRD4, GSTO1, SUMO4, HESX1, HSD11B1, KIR2DL2, LEPR, MAOA, TSPAN7, TAC3, SYN3, FXN, MMEL1, CD38, ATM, ATL1, BRAF, PDE11A, CGA, CEBPA, DISC1, RB1, GARS1, AXIN2, IL1RN,
GNAS, PLAT, STAT3, FGF23, BCKDHA, REN, CCHCR1, TNF, GJB2

Gene set: cohort
A cohort is a collection of material entities grouped together based on some common property of interest, such as age or disease stage. (Experimental Factor Ontology, EFO_0004445)
